Organism: Homo sapiens
Source: ChEA3 tissue library, innate immunity
Content: genes co-expressed with the factor in samples of this tissue

Co-expressed genes (300):
RP5-1049G16.4 AC009120.3 DUTP2 RP11-26H16.1 CTD-3105H18.4 RP11-413E1.2 CTB-88F18.4 DYNLL1P7 RP11-351O1.4 RP11-746M1.8 MTCO2P23 SNRPEP7 MTATP6P23 MTCO1P23 RP11-349G13.1 RP11-507K13.6 S100G RP11-134E15.1 ZNF736P9Y GAPDHP45 SLC25A6P3 RP11-585F1.8 SPTLC1P5 RP11-5G18.2 TRGVB
RP1-34B20.4 RP5-961K14.1 RP11-278L15.7 PCNPP1 HMGB3P6 C4orf50 RP11-475E11.2 RP11-368P15.1 GAPDHS RPL7P46 AC138645.1 RP11-361F15.5 CTD-3107M8.2 OSTCP6 HNRNPA1P70 ZNF845 AC114755.7 RP11-252I14.2 PSMA2P3 AC013267.1 BCAS2P1 HMGN2P32 RP11-120J4.1 RP11-113K21.1 RP1-209B5.2
CDC20 L34079.2 NLRP5 RP13-383K5.4 RP11-707G14.8 UNC5CL CCNB2P1 ACTBP12 SLC25A6P2 RP11-139K1.2 MC5R HMGB2P1 AKR1E2 CTC-281F24.2 KIF24 IRX4 RPSAP57 RP1-181J22.1 RP11-79P5.3 RP3-401D24.1 CTD-2518G19.1 SNRPGP18 ZW10 RP11-799D4.1 RP11-1396O13.2
RP11-490D19.8 CTD-3105H18.14 RP1-28C20.1 FRG1DP ST13P11 RP1-232L24.4 CHCHD2P11 ZNF890P ATP8B5P CTD-2331H12.8 RPL7P33 H3C4 PTTG3P ZNF550 AC002069.5 UBE2CP2 AMY1B AMY1A NDUFA9P1 FRG1GP AC025750.5 RP11-3L10.3 RP11-343C2.9 RPL23AP63 ZNF354A
ARL4AP2 CH17-264B6.4 TPK1 CIDEC ZNF45 RP11-509M23.1 GAPDHP20 RP11-40H20.5 ZNF723 KB-226F1.4 HNRNPA1P61 GAPDHP23 DPPA2 RP11-46A10.8 MEAK7 AC093106.4 FAM24B MOCS3 ZNF625 DEPDC1B RP11-467I20.3 SCGB1A1 RPS24P6 AC138517.6 PGAM1P10
ACP6 RNF26 AC104843.3 KLHL8 AC010412.1 AC022405.1 RP11-420H19.3 NPRL2 ELP4 ANAPC1P1 DCP1B RP11-430C7.2 PRDM6 COX7B2 TMPRSS12 KIF20A IFITM9P KRT17P7 SERPINB5 AC254944.1 DMBT1L1 RP11-514P8.7 PPIAP32 TTLL2 ARSF
RP4-641G12.4 SLC4A1APP1 RP4-612B15.2 GOT1 RP11-462L8.2 RP11-522B15.6 AC004453.8 SCGB2B2 TROAP LLGL2 AKR7L HNRNPA1P2 PIGH AQP11 GPS2P1 C11orf71 SLC10A1 RP11-428G5.7 HMGB1P1 RPL7P24 SSX1 PTTG1 RPL5P9 ATP6V1E1P1 CRB3
RPL13AP2 CTD-2290C23.1 KRT17P5 RP11-347C18.1 AC129778.2 KANSL2 DPAGT1 ENPP7P1 SLC7A5P2 AC243945.1 AC090804.1 CH507-9B2.5 RP1-273G13.1 PHB1P21 AC024560.3 TCAM1P PIGHP1 LRRC77P RP11-119H12.1 RP11-506B6.7 HNRNPA1P37 PRIM2 NDE1P2 ANKRD20A8P RP11-156P1.2
MTIF2 RPL7AP6 EXD1 HNRNPA1P71 CBY3 ALG10 RASSF1 FERP1 CX3CR1 ADAM20 ALG6 ATP5MFP6 AL356585.1 AL356585.2 ZNF224 RPL21P8 RPL17P50 TFAP2E GLYAT CTC-359D24.3 CTD-2022H16.3 AC023491.2 ERAP2 ABBA01000934.1 ZNF732
SPDYE20P SPRYD4 INPP5K NPM1P12 C8orf44-SGK3 HNRNPA3P9 AC074019.2 GLE1 RP5-1147A1.1 CCNB2 RPL3P12 PIBF1 RP11-809N15.3 MCCC1 MTM1 TLR3 ZCCHC9 EIF4A1P2 RTBDN SIRPD MYCBP RPS2P4 THADA PMS2P5 PTTG1IP
C4orf33 ZNF439 SCMH1 RPL29P25 RBBP4P3 PLEKHA8P1 AC022210.2 RPL23AP64 AC007325.1 RPL21P40 ANXA2P3 TRMT61B SPATA7 HMGN2 CNN2P4 RP11-330L19.2 H1-12P SLC30A6 SMG1P2 GPN1 DSG3 VPS11 PPP1R1C KNG1 RP11-134K1.2
RP11-231P20.2 BTBD8 RP11-701I24.1 DDX50P2 GCC1 PHKG2 SPDYE18 LINC01347 CWF19L1 SMURF2P1 CEACAM5 RPL36AP45 WASHC3 DDX27 COX19 ZNF600 DEPTOR APOF MTND5P14 DHX8 ZNF491 RSRP1 PABPC1P3 ZNF76 CTAGE11P

Transcription factor: ZNF823 (zinc finger protein 823)
